# PD129624

Organism: Homo sapiens
Source: Probes & Drugs

Targets (12):
- CCNA1 (cyclin A1): biochemical pActivity 5.68
- CCNA2 (cyclin A2): biochemical pActivity 5.68
- CCNB1 (cyclin B1): biochemical pActivity 5.68
- CCNB2 (cyclin B2): biochemical pActivity 5.68
- CCNB3 (cyclin B3): biochemical pActivity 5.68
- CCNT1 (cyclin T1): biochemical pActivity 6.66
- CCNT2 (cyclin T2): biochemical pActivity 6.66
- CDK1 (cyclin dependent kinase 1): biochemical pActivity 5.68
- CDK2 (cyclin dependent kinase 2): biochemical pActivity 5.68
- CDK5 (cyclin dependent kinase 5): biochemical pActivity 5.52
- CDK5R1 (cyclin dependent kinase 5 regulatory subunit 1): biochemical pActivity 5.52
- CDK9 (cyclin dependent kinase 9): biochemical pActivity 6.66
